GO term: negative regulation of type III interferon production
Species: Rattus norvegicus
Database: Gene Ontology annotations
Description: Any process that stops, prevents, or reduces the frequency, rate, or extent of type III interferon production. Interferon lambda is the only member of the type III interferon found so far.
Identifier: GO:0034345
Synonyms: down regulation of type III interferon production; down-regulation of type III interferon production; downregulation of type III interferon production; negative regulation of type III IFN production
Parent terms: is a negative regulation of cytokine production; is a regulation of type III interferon production
Regulates: negatively regulates type III interferon production
Aspect: biological process
Evidence codes: ISO sequence orthology

Genes annotated directly (4):
- Gbp7 (guanylate binding protein 7): involved in, ISO
- Mir29b-3 (microRNA mir-29b-3): acts upstream of, ISO
- Mir29b1 (microRNA 29b-1): acts upstream of, ISO
- Mir29b2 (microRNA 29b-2): acts upstream of, ISO
